Relations of Homo sapiens ITIH2 in MSigDB transcription factor motif sets, through Pathway Commons

ITIH2 has its expression controlled by NF1; NR1H4; ZEB1.